Disease: genetic disease (part 3 of 9)
Species: Homo sapiens
Database: Rat Genome Database disease ontology annotations
Description: A disease that has material basis in genetic variations in the human genome.
Identifier: DOID:630
Synonyms: genetic diseases; Genetic Disorder; genetic disorders; Hereditary Disease; Hereditary Diseases; HEREDITARY DISORDER
Parent terms: is a Congenital, Hereditary, and Neonatal Diseases and Abnormalities
Child terms with annotated genes: desquamative interstitial pneumonia (1); monogenic disease (4924); hereditary lymphedema (20); telomere biology disorder (1); progressive familial intrahepatic cholestasis (14); chromosomal disease (394); adrenocorticotropic hormone deficiency (2); familial hypertrophic cardiomyopathy (96); polygenic disease (148); Cenani-Lenz syndactyly syndrome (1); advanced sleep phase syndrome 3 (1); age related macular degeneration 8 (1); frontotemporal dementia and/or amyotrophic lateral sclerosis 3 (1); frontotemporal dementia and/or amyotrophic lateral sclerosis 4 (2); atrial heart septal defect 3 (1); atrial heart septal defect 4 (1); cataract 27 (2); brachydactyly type B1 (1); brachydactyly type E1 (2); brachydactyly type B2 (1); brachydactyly type E2 (1); brachydactyly type A1C (1); brachydactyly type A1D (1); thalassemia (147); primary hypertrophic osteoarthropathy (3); Marfan syndrome (100); Kallmann syndrome (12); inherited metabolic disorder (3021); BOCKENHEIMER SYNDROME (1); Nervous System Heredodegenerative Disorders (1214); Familial Dysalbuminemic Hyperthyroxinemia (1); Hereditary Eye Diseases (639); Aquaporin 1 Deficiency (1); Familial Hemophagocytic Lymphohistiocytoses (9); Familial Mixed Cryoglobulinemia (1); Sacral Agenesis with Vertebral Anomalies (1); Laminopathies (50); Congenital Hepatic Fibrosis (5); Nonimmune Chronic Idiopathic Neutropenia, Adult (2); Hereditary Neoplastic Syndromes (617); Genetic Skin Diseases (737); Familial Cirrhosis (1); Dwarfism (858); Congenital Pain Insensitivity (21)
Further genes annotated only to more specific terms: 3870
Evidence codes: EXP inferred from experiment; IAGP association of genotype and phenotype; ISO sequence orthology

Genes annotated directly, continued:
- COL11A1: IAGP from ClinVar; IAGP from ClinVar PMID:16199547; IAGP from ClinVar PMID:19449424; 3 more
- FANCD2: IAGP from ClinVar; IAGP from ClinVar PMID:25741868; IAGP from ClinVar PMID:28492532
- ZIC3: IAGP from ClinVar; IAGP from ClinVar PMID:28492532
- NHERF1: IAGP from ClinVar; IAGP from ClinVar PMID:28492532
- MED13: IAGP from ClinVar; IAGP from ClinVar PMID:25741868
- NPRL2: IAGP from ClinVar; IAGP from ClinVar PMID:25741868
- SLC34A3: IAGP from ClinVar; IAGP from ClinVar PMID:16199547; IAGP from ClinVar PMID:25741868; 1 more
- DLL4: IAGP from ClinVar; IAGP from ClinVar PMID:28492532
- HDAC8: IAGP from ClinVar; IAGP from ClinVar PMID:15146185; IAGP from ClinVar PMID:18414213; 5 more
- VMA22: IAGP from ClinVar; IAGP from ClinVar PMID:28492532
- BAX: IAGP from ClinVar PMID:10984511
- SLC7A7: IAGP from ClinVar; IAGP from ClinVar PMID:25741868
- SPATA7: IAGP from ClinVar; IAGP from ClinVar PMID:28492532
- H3-3A (H3.3 histone A): IAGP from ClinVar; IAGP from ClinVar PMID:25741868
- BMP1: IAGP from ClinVar; IAGP from ClinVar PMID:25741868; IAGP from ClinVar PMID:28492532
- TNFRSF1A: IAGP from ClinVar; IAGP from ClinVar PMID:16508982; IAGP from ClinVar PMID:25741868; 1 more
- RASGRP2: IAGP from ClinVar; IAGP from ClinVar PMID:28492532
- PTPN4: IAGP from ClinVar; IAGP from ClinVar PMID:25954003; IAGP from ClinVar PMID:34527963
- UPF3B: IAGP from ClinVar; IAGP from ClinVar PMID:16199547; IAGP from ClinVar PMID:25741868; 1 more
- CLDN16: IAGP from ClinVar; IAGP from ClinVar PMID:25741868; IAGP from ClinVar PMID:28492532
- KRT14: IAGP from ClinVar; IAGP from ClinVar PMID:10583131; IAGP from ClinVar PMID:25741868; 1 more
- TXNL4A: IAGP from ClinVar; IAGP from ClinVar PMID:25741868
- CNTNAP1: IAGP from ClinVar; IAGP from ClinVar PMID:25741868; IAGP from ClinVar PMID:28492532
- TET3: IAGP from ClinVar; IAGP from ClinVar PMID:25741868; IAGP from ClinVar PMID:31928709
- GPX4: IAGP from ClinVar; IAGP from ClinVar PMID:28492532
- COG6: IAGP from ClinVar; IAGP from ClinVar PMID:25741868; IAGP from ClinVar PMID:26260076; 1 more
- ATN1: IAGP from ClinVar; IAGP from ClinVar PMID:25741868; IAGP from ClinVar PMID:28135719; 1 more
- CCNO: IAGP from ClinVar; IAGP from ClinVar PMID:28492532
- TMEM222 (transmembrane protein 222): IAGP from ClinVar; IAGP from ClinVar PMID:25741868
- LARS2: IAGP from ClinVar; IAGP from ClinVar PMID:23541342; IAGP from ClinVar PMID:24033266; 2 more
- AP4S1: IAGP from ClinVar; IAGP from ClinVar PMID:28492532; IAGP from ClinVar PMID:32979048
- POMGNT2 (protein O-linked mannose N-acetylglucosaminyltransferase 2 (beta 1,4-)): IAGP from ClinVar; IAGP from ClinVar PMID:25741868; IAGP from ClinVar PMID:28492532
- DYNC2H1: IAGP from ClinVar; IAGP from ClinVar PMID:17576681; IAGP from ClinVar PMID:19442771; 4 more
- TYROBP: IAGP from ClinVar; IAGP from ClinVar PMID:28492532
- IER3IP1: IAGP from ClinVar; IAGP from ClinVar PMID:25741868
- KMT2C: IAGP from ClinVar; IAGP from ClinVar PMID:25741868; IAGP from ClinVar PMID:28492532; 1 more
- SMG8: IAGP from ClinVar; IAGP from ClinVar PMID:25741868; IAGP from ClinVar PMID:37194129
- SLC17A8: IAGP from ClinVar; IAGP from ClinVar PMID:25741868; IAGP from ClinVar PMID:28492532
- HEXA: IAGP from ClinVar; IAGP from ClinVar PMID:10083731; IAGP from ClinVar PMID:11317368; 2 more
- GRID2: IAGP from ClinVar; IAGP from ClinVar PMID:10725919; IAGP from ClinVar PMID:25741868; 2 more
- KCNK9: IAGP from ClinVar; IAGP from ClinVar PMID:10734076
- SERPING1: IAGP from ClinVar; IAGP from ClinVar PMID:12402344; IAGP from ClinVar PMID:14635117; 4 more
- SAMD9: IAGP from ClinVar; IAGP from ClinVar PMID:16960814; IAGP from ClinVar PMID:25741868; 1 more
- MCM3AP: IAGP from ClinVar; IAGP from ClinVar PMID:25741868; IAGP from ClinVar PMID:28492532
- IFT81: IAGP from ClinVar; IAGP from ClinVar PMID:28492532
- ZNF462: IAGP from ClinVar; IAGP from ClinVar PMID:25741868; IAGP from ClinVar PMID:28492532; 1 more
- FLNB: IAGP from ClinVar; IAGP from ClinVar PMID:14991055; IAGP from ClinVar PMID:16752402; 3 more
- NDUFS4 (NADH:ubiquinone oxidoreductase subunit S4): IAGP from ClinVar; IAGP from ClinVar PMID:11165261; IAGP from ClinVar PMID:19107570; 2 more
- EDEM3: IAGP from ClinVar; IAGP from ClinVar PMID:28492532
- ROGDI: IAGP from ClinVar; IAGP from ClinVar PMID:28492532
- TCF3: IAGP from ClinVar; IAGP from ClinVar PMID:25741868; IAGP from ClinVar PMID:28492532
- ADAMTS3: IAGP from ClinVar; IAGP from ClinVar PMID:30450763
- SHANK1 (SH3 and multiple ankyrin repeat domains 1): IAGP from ClinVar; IAGP from ClinVar PMID:25741868; IAGP from ClinVar PMID:28492532
- VPS41: IAGP from ClinVar; IAGP from ClinVar PMID:25741868; IAGP from ClinVar PMID:33764426
- MLC1: IAGP from ClinVar; IAGP from ClinVar PMID:25741868; IAGP from ClinVar PMID:28492532; 1 more
- FOXI3: IAGP from ClinVar; IAGP from ClinVar PMID:28492532
- FUCA1: IAGP from ClinVar; IAGP from ClinVar PMID:28492532
- ACTN4: IAGP from ClinVar; IAGP from ClinVar PMID:25741868; IAGP from ClinVar PMID:28492532
- MED17: IAGP from ClinVar; IAGP from ClinVar PMID:25741868; IAGP from ClinVar PMID:28492532
- FARSB (phenylalanyl-tRNA synthetase subunit beta): IAGP from ClinVar; IAGP from ClinVar PMID:28492532
- WT1: IAGP from ClinVar; IAGP from ClinVar PMID:10762296; IAGP from ClinVar PMID:12640141; 10 more
- MPDU1: IAGP from ClinVar; IAGP from ClinVar PMID:28492532
- NHLRC1: IAGP from ClinVar; IAGP from ClinVar PMID:12958597; IAGP from ClinVar PMID:16021330; 2 more
- BCAP31: IAGP from ClinVar; IAGP from ClinVar PMID:28492532
- PAX9: IAGP from ClinVar; IAGP from ClinVar PMID:28492532
- RBPJ: IAGP from ClinVar; IAGP from ClinVar PMID:28492532
- DVL1: IAGP from ClinVar; IAGP from ClinVar PMID:25741868; IAGP from ClinVar PMID:28492532
- CYP26B1: IAGP from ClinVar; IAGP from ClinVar PMID:25741868; IAGP from ClinVar PMID:28492532
- ALOXE3: IAGP from ClinVar; IAGP from ClinVar PMID:25741868; IAGP from ClinVar PMID:28492532
- SPG11: IAGP from ClinVar; IAGP from ClinVar PMID:16199547; IAGP from ClinVar PMID:17322883; 11 more
- PEX2: IAGP from ClinVar; IAGP from ClinVar PMID:10652207; IAGP from ClinVar PMID:28492532
- AMT: IAGP from ClinVar; IAGP from ClinVar PMID:11139253; IAGP from ClinVar PMID:25741868; 2 more
- DDRGK1: IAGP from ClinVar; IAGP from ClinVar PMID:28492532
- HCFC1: IAGP from ClinVar; IAGP from ClinVar PMID:25740848; IAGP from ClinVar PMID:25741868; 1 more
- BRAF: IAGP from ClinVar PMID:15035987; IAGP from ClinVar PMID:16439621; IAGP from ClinVar PMID:16474404; 4 more
- TOR1AIP1: IAGP from ClinVar; IAGP from ClinVar PMID:25741868; IAGP from ClinVar PMID:28492532
- PRDM16: IAGP from ClinVar; IAGP from ClinVar PMID:24033266; IAGP from ClinVar PMID:25741868; 1 more
- PLPBP: IAGP from ClinVar; IAGP from ClinVar PMID:28492532
- SCN4A: IAGP from ClinVar; IAGP from ClinVar PMID:15389891; IAGP from ClinVar PMID:25741868; 1 more
- SLC6A8: IAGP from ClinVar; IAGP from ClinVar PMID:15154114; IAGP from ClinVar PMID:16199547; 7 more
- CHD5: IAGP from ClinVar; IAGP from ClinVar PMID:25741868; IAGP from ClinVar PMID:28492532; 2 more
- TNR: IAGP from ClinVar; IAGP from ClinVar PMID:25741868
- ANK2: IAGP from ClinVar; IAGP from ClinVar PMID:25741868
- ODC1: IAGP from ClinVar; IAGP from ClinVar PMID:30475435
- EML1: IAGP from ClinVar; IAGP from ClinVar PMID:28492532
- KCNQ2: IAGP from ClinVar; IAGP from ClinVar PMID:10363917; IAGP from ClinVar PMID:10684873; 16 more
- TRAPPC11: IAGP from ClinVar; IAGP from ClinVar PMID:17576681; IAGP from ClinVar PMID:25741868; 1 more
- RIT1: IAGP from ClinVar PMID:23791108
- DRC2: IAGP from ClinVar; IAGP from ClinVar PMID:28492532
- VCP: IAGP from ClinVar; IAGP from ClinVar PMID:15034582; IAGP from ClinVar PMID:17935506; 3 more
- MYCN: IAGP from ClinVar; IAGP from ClinVar PMID:15821734; IAGP from ClinVar PMID:25741868; 1 more
- RAX (retina and anterior neural fold homeobox): IAGP from ClinVar; IAGP from ClinVar PMID:25741868
- TMIE: IAGP from ClinVar; IAGP from ClinVar PMID:24033266; IAGP from ClinVar PMID:28492532
- MDH2: IAGP from ClinVar; IAGP from ClinVar PMID:25741868; IAGP from ClinVar PMID:28492532
- ETFA: IAGP from ClinVar; IAGP from ClinVar PMID:28492532
- HR: IAGP from ClinVar; IAGP from ClinVar PMID:28492532
- RALA: IAGP from ClinVar PMID:28492532
- TBK1: IAGP from ClinVar; IAGP from ClinVar PMID:28492532
- PROM1: IAGP from ClinVar; IAGP from ClinVar PMID:28492532
- HPDL: IAGP from ClinVar; IAGP from ClinVar PMID:25741868; IAGP from ClinVar PMID:32707086; 1 more
- NBEA: IAGP from ClinVar; IAGP from ClinVar PMID:25741868
- POMT1 (protein O-mannosyltransferase 1): IAGP from ClinVar; IAGP from ClinVar PMID:25741868; IAGP from ClinVar PMID:25954003; 1 more
- DPYSL5: IAGP from ClinVar; IAGP from ClinVar PMID:25741868
- NR2F2: IAGP from ClinVar; IAGP from ClinVar PMID:28492532; IAGP from ClinVar PMID:29222010
- KCTD17: IAGP from ClinVar; IAGP from ClinVar PMID:28492532
- ARPC1B: IAGP from ClinVar; IAGP from ClinVar PMID:28492532
- ANKRD26: IAGP from ClinVar; IAGP from ClinVar PMID:25741868; IAGP from ClinVar PMID:28492532
- FAM111A (FAM111 trypsin like peptidase A): IAGP from ClinVar; IAGP from ClinVar PMID:28492532
- MAPKBP1 (mitogen-activated protein kinase binding protein 1): IAGP from ClinVar; IAGP from ClinVar PMID:25741868; IAGP from ClinVar PMID:28492532
- MAFB: IAGP from ClinVar; IAGP from ClinVar PMID:25741868; IAGP from ClinVar PMID:28492532
- LOC126861452: IAGP from ClinVar PMID:25741868
- ANK3: IAGP from ClinVar; IAGP from ClinVar PMID:23390136; IAGP from ClinVar PMID:25741868; 2 more
- YARS1: IAGP from ClinVar; IAGP from ClinVar PMID:21384131; IAGP from ClinVar PMID:25741868; 1 more
- ALG13 (ALG13 UDP-N-acetylglucosaminyltransferase subunit): IAGP from ClinVar; IAGP from ClinVar PMID:25741868; IAGP from ClinVar PMID:26467025; 1 more
- TMC1 (transmembrane channel like 1): IAGP from ClinVar; IAGP from ClinVar PMID:11850623; IAGP from ClinVar PMID:24033266; 2 more
- KCNJ1: IAGP from ClinVar; IAGP from ClinVar PMID:25741868
- SLC9A3: IAGP from ClinVar; IAGP from ClinVar PMID:28492532
- PAPSS2: IAGP from ClinVar; IAGP from ClinVar PMID:25741868; IAGP from ClinVar PMID:28492532
- GATA4: IAGP from ClinVar PMID:18055909; IAGP from ClinVar PMID:28492532
- PEX26: IAGP from ClinVar; IAGP from ClinVar PMID:25741868; IAGP from ClinVar PMID:28492532
- SLC25A38: IAGP from ClinVar; IAGP from ClinVar PMID:25741868; IAGP from ClinVar PMID:28492532
- SLC19A2: IAGP from ClinVar; IAGP from ClinVar PMID:19643445; IAGP from ClinVar PMID:25741868; 1 more
- GGCX (gamma-glutamyl carboxylase): IAGP from ClinVar; IAGP from ClinVar PMID:28492532
- FOXE1: IAGP from ClinVar; IAGP from ClinVar PMID:25741868
- EYS: IAGP from ClinVar; IAGP from ClinVar PMID:25741868; IAGP from ClinVar PMID:28492532
- FANCL: IAGP from ClinVar; IAGP from ClinVar PMID:25741868; IAGP from ClinVar PMID:28492532
- TRIO: IAGP from ClinVar; IAGP from ClinVar PMID:10652265; IAGP from ClinVar PMID:22397991; 4 more
- REEP2: IAGP from ClinVar; IAGP from ClinVar PMID:25741868; IAGP from ClinVar PMID:28492532
- TMEM106B: IAGP from ClinVar; IAGP from ClinVar PMID:25741868; IAGP from ClinVar PMID:28492532
- RNASEH1: IAGP from ClinVar; IAGP from ClinVar PMID:25741868; IAGP from ClinVar PMID:28492532
- SHH: IAGP from ClinVar; IAGP from ClinVar PMID:11479728; IAGP from ClinVar PMID:25741868; 1 more
- HERC1: IAGP from ClinVar; IAGP from ClinVar PMID:25741868; IAGP from ClinVar PMID:26138117; 1 more
- MMAB: IAGP from ClinVar; IAGP from ClinVar PMID:23707710; IAGP from ClinVar PMID:28492532
- NFASC: IAGP from ClinVar; IAGP from ClinVar PMID:25741868
- FUS: IAGP from ClinVar; IAGP from ClinVar PMID:19741215; IAGP from ClinVar PMID:20142531; 6 more
- GP9: IAGP from ClinVar; IAGP from ClinVar PMID:28492532
- AUTS2: IAGP from ClinVar; IAGP from ClinVar PMID:24776741; IAGP from ClinVar PMID:25741868; 1 more
- EFTUD2: IAGP from ClinVar; IAGP from ClinVar PMID:17576681; IAGP from ClinVar PMID:24470203; 4 more
- VIPAS39: IAGP from ClinVar; IAGP from ClinVar PMID:25741868; IAGP from ClinVar PMID:28492532
- HSF4: IAGP from ClinVar; IAGP from ClinVar PMID:28492532
- DRC1 (dynein regulatory complex subunit 1): IAGP from ClinVar; IAGP from ClinVar PMID:25741868; IAGP from ClinVar PMID:28492532
- CNTNAP2: IAGP from ClinVar; IAGP from ClinVar PMID:18179895; IAGP from ClinVar PMID:18414213; 8 more
- STX1B: IAGP from ClinVar; IAGP from ClinVar PMID:17576681; IAGP from ClinVar PMID:18691641; 4 more
- COG8: IAGP from ClinVar; IAGP from ClinVar PMID:25741868; IAGP from ClinVar PMID:28492532
- USH1C: IAGP from ClinVar; IAGP from ClinVar PMID:10973247; IAGP from ClinVar PMID:24033266; 2 more
- SPTBN2 (spectrin beta, non-erythrocytic 2): IAGP from ClinVar; IAGP from ClinVar PMID:17121810; IAGP from ClinVar PMID:17940722; 4 more
- STING1: IAGP from ClinVar; IAGP from ClinVar PMID:25741868; IAGP from ClinVar PMID:28492532
- TOPORS: IAGP from ClinVar; IAGP from ClinVar PMID:28492532
- FLVCR1: IAGP from ClinVar; IAGP from ClinVar PMID:21070897; IAGP from ClinVar PMID:25741868; 1 more
- INTU: IAGP from ClinVar; IAGP from ClinVar PMID:28492532
- PEX13: IAGP from ClinVar; IAGP from ClinVar PMID:28492532
- TMEM216: IAGP from ClinVar; IAGP from ClinVar PMID:25741868; IAGP from ClinVar PMID:28492532
- HNRNPA1: IAGP from ClinVar; IAGP from ClinVar PMID:25741868
- OSTM1: IAGP from ClinVar; IAGP from ClinVar PMID:28492532
- HIVEP2: IAGP from ClinVar; IAGP from ClinVar PMID:12527760; IAGP from ClinVar PMID:22294689; 2 more
- RPS29: IAGP from ClinVar; IAGP from ClinVar PMID:28492532
- CUL7: IAGP from ClinVar; IAGP from ClinVar PMID:16142236; IAGP from ClinVar PMID:25741868; 1 more
- MYH7: IAGP from ClinVar; IAGP from ClinVar PMID:28492532
- KCNQ3: IAGP from ClinVar; IAGP from ClinVar PMID:16235065; IAGP from ClinVar PMID:17576681; 7 more
- LAMA3: IAGP from ClinVar; IAGP from ClinVar PMID:25741868; IAGP from ClinVar PMID:28492532
- PC: IAGP from ClinVar; IAGP from ClinVar PMID:17576681; IAGP from ClinVar PMID:18676167; 2 more
- TAPT1: IAGP from ClinVar; IAGP from ClinVar PMID:28492532
- ETV6: IAGP from ClinVar; IAGP from ClinVar PMID:15806161; IAGP from ClinVar PMID:17988997; 8 more
- FGG: IAGP from ClinVar; IAGP from ClinVar PMID:10613648; IAGP from ClinVar PMID:25741868; 1 more
- NDUFB3: IAGP from ClinVar; IAGP from ClinVar PMID:22277967; IAGP from ClinVar PMID:25741868; 1 more
- SERPINA1: IAGP from ClinVar; IAGP from ClinVar PMID:10194472; IAGP from ClinVar PMID:14551891; 4 more
- SOX9: IAGP from ClinVar; IAGP from ClinVar PMID:10446171; IAGP from ClinVar PMID:10951468; 3 more
- PSAP: IAGP from ClinVar; IAGP from ClinVar PMID:1350885; IAGP from ClinVar PMID:17576681; 3 more
- COL13A1: IAGP from ClinVar; IAGP from ClinVar PMID:25741868; IAGP from ClinVar PMID:28492532
- NRL: IAGP from ClinVar; IAGP from ClinVar PMID:28492532
- PAX5: IAGP from ClinVar; IAGP from ClinVar PMID:25741868; IAGP from ClinVar PMID:28492532
- LOC126862501: IAGP from ClinVar PMID:28492532
- WDR72: IAGP from ClinVar; IAGP from ClinVar PMID:25741868
- FANCE: IAGP from ClinVar; IAGP from ClinVar PMID:25741868; IAGP from ClinVar PMID:28492532
- C12orf57: IAGP from ClinVar; IAGP from ClinVar PMID:25741868; IAGP from ClinVar PMID:28492532
- WNT1: IAGP from ClinVar; IAGP from ClinVar PMID:25741868; IAGP from ClinVar PMID:28492532
- GDF5: IAGP from ClinVar; IAGP from ClinVar PMID:12357473; IAGP from ClinVar PMID:28492532
- FAM20C: IAGP from ClinVar; IAGP from ClinVar PMID:25741868; IAGP from ClinVar PMID:28492532
- GALK1: IAGP from ClinVar; IAGP from ClinVar PMID:25741868; IAGP from ClinVar PMID:28492532
- SCYL1: IAGP from ClinVar; IAGP from ClinVar PMID:25741868; IAGP from ClinVar PMID:28492532
- HMGCR: IAGP from ClinVar; IAGP from ClinVar PMID:25741868
- MMACHC: IAGP from ClinVar; IAGP from ClinVar PMID:11261516; IAGP from ClinVar PMID:25741868; 1 more
- GANAB: IAGP from ClinVar; IAGP from ClinVar PMID:25741868; IAGP from ClinVar PMID:28492532
- IARS2: IAGP from ClinVar; IAGP from ClinVar PMID:17576681; IAGP from ClinVar PMID:25741868; 1 more
- SNX14: IAGP from ClinVar; IAGP from ClinVar PMID:25741868; IAGP from ClinVar PMID:28492532
- FBP1: IAGP from ClinVar; IAGP from ClinVar PMID:25741868
- UNC13D: IAGP from ClinVar; IAGP from ClinVar PMID:28492532
- CD55: IAGP from ClinVar; IAGP from ClinVar PMID:28492532
- TAF6: IAGP from ClinVar; IAGP from ClinVar PMID:28492532
- PEX19: IAGP from ClinVar; IAGP from ClinVar PMID:25741868; IAGP from ClinVar PMID:28492532
- NDUFA12: IAGP from ClinVar; IAGP from ClinVar PMID:28492532
- DOCK1: IAGP from ClinVar PMID:17670792
- SMPX: IAGP from ClinVar PMID:28492532
- PGAP2: IAGP from ClinVar; IAGP from ClinVar PMID:25741868; IAGP from ClinVar PMID:28492532
- CDH2: IAGP from ClinVar; IAGP from ClinVar PMID:25741868; IAGP from ClinVar PMID:28492532
- GNPTAB: IAGP from ClinVar; IAGP from ClinVar PMID:25741868; IAGP from ClinVar PMID:28492532
- ZC4H2: IAGP from ClinVar; IAGP from ClinVar PMID:23623388; IAGP from ClinVar PMID:25741868; 2 more
- CDH11: IAGP from ClinVar; IAGP from ClinVar PMID:25741868; IAGP from ClinVar PMID:28492532
- EIF2B3: IAGP from ClinVar; IAGP from ClinVar PMID:28492532
- BMPER: IAGP from ClinVar; IAGP from ClinVar PMID:28492532
- PSMD12: IAGP from ClinVar; IAGP from ClinVar PMID:25741868; IAGP from ClinVar PMID:35080150; 1 more
- CEBPE: IAGP from ClinVar; IAGP from ClinVar PMID:28492532
- GALC: IAGP from ClinVar; IAGP from ClinVar PMID:25741868; IAGP from ClinVar PMID:28492532
- HARS2: IAGP from ClinVar; IAGP from ClinVar PMID:24033266; IAGP from ClinVar PMID:25741868; 1 more
- NUP107: IAGP from ClinVar; IAGP from ClinVar PMID:25741868; IAGP from ClinVar PMID:27190346; 1 more
- NDUFS6: IAGP from ClinVar; IAGP from ClinVar PMID:15372108; IAGP from ClinVar PMID:28492532
- DHODH: IAGP from ClinVar; IAGP from ClinVar PMID:28492532
- MFSD8 (major facilitator superfamily domain containing 8): IAGP from ClinVar; IAGP from ClinVar PMID:17564970; IAGP from ClinVar PMID:25741868; 1 more
- CLN5: IAGP from ClinVar; IAGP from ClinVar PMID:17576681; IAGP from ClinVar PMID:21990111; 2 more
- SAG: IAGP from ClinVar; IAGP from ClinVar PMID:28492532
- F13A1: IAGP from ClinVar; IAGP from ClinVar PMID:25741868; IAGP from ClinVar PMID:28492532
- RPE65: IAGP from ClinVar; IAGP from ClinVar PMID:25741868; IAGP from ClinVar PMID:28492532
- LAMB2: IAGP from ClinVar; IAGP from ClinVar PMID:25741868; IAGP from ClinVar PMID:28492532
- WDPCP: IAGP from ClinVar; IAGP from ClinVar PMID:25741868; IAGP from ClinVar PMID:28492532
- SCO1: IAGP from ClinVar; IAGP from ClinVar PMID:25741868
- SLC1A3: IAGP from ClinVar; IAGP from ClinVar PMID:28492532
- TRPV4: IAGP from ClinVar; IAGP from ClinVar PMID:11891693; IAGP from ClinVar PMID:15152081; 12 more
- JARID2: IAGP from ClinVar; IAGP from ClinVar PMID:28492532
- EHMT1 (euchromatic histone lysine methyltransferase 1): IAGP from ClinVar; IAGP from ClinVar PMID:15805155; IAGP from ClinVar PMID:18264113; 3 more
- KLHL9: IAGP from ClinVar PMID:28492532
- GLDN: IAGP from ClinVar; IAGP from ClinVar PMID:25741868
- TMEM126B: IAGP from ClinVar; IAGP from ClinVar PMID:28492532
- EIF2AK3: IAGP from ClinVar; IAGP from ClinVar PMID:25741868; IAGP from ClinVar PMID:28492532
- CPOX: IAGP from ClinVar; IAGP from ClinVar PMID:28492532
- DGKE: IAGP from ClinVar; IAGP from ClinVar PMID:25741868; IAGP from ClinVar PMID:28492532
- NDUFS7: IAGP from ClinVar; IAGP from ClinVar PMID:25741868; IAGP from ClinVar PMID:28492532
- POLH: IAGP from ClinVar; IAGP from ClinVar PMID:28492532
- ERCC8 (ERCC excision repair 8, CSA ubiquitin ligase complex subunit): IAGP from ClinVar; IAGP from ClinVar PMID:25741868; IAGP from ClinVar PMID:28492532
- NAGLU: IAGP from ClinVar; IAGP from ClinVar PMID:25741868; IAGP from ClinVar PMID:28492532
- COL2A1: IAGP from ClinVar; IAGP from ClinVar PMID:10353778; IAGP from ClinVar PMID:15895462; 5 more
- PDE6B: IAGP from ClinVar; IAGP from ClinVar PMID:28492532
- MYO1E (myosin IE): IAGP from ClinVar; IAGP from ClinVar PMID:25741868; IAGP from ClinVar PMID:28492532
- SP110: IAGP from ClinVar; IAGP from ClinVar PMID:28492532
- ACAN: IAGP from ClinVar; IAGP from ClinVar PMID:16080123; IAGP from ClinVar PMID:25419514; 3 more
- NAA10 (N-alpha-acetyltransferase 10, NatA catalytic subunit): IAGP from ClinVar; IAGP from ClinVar PMID:25741868
- GK: IAGP from ClinVar; IAGP from ClinVar PMID:25741868
- AGO1: IAGP from ClinVar; IAGP from ClinVar PMID:23809764; IAGP from ClinVar PMID:25741868
- ERCC2: IAGP from ClinVar; IAGP from ClinVar PMID:11156600; IAGP from ClinVar PMID:11443545; 6 more
- KAT6B (lysine acetyltransferase 6B): IAGP from ClinVar; IAGP from ClinVar PMID:22265014; IAGP from ClinVar PMID:25741868; 1 more
- CLCN2: IAGP from ClinVar; IAGP from ClinVar PMID:25741868; IAGP from ClinVar PMID:28492532
- SMAD9: IAGP from ClinVar; IAGP from ClinVar PMID:25741868
- PDE6C: IAGP from ClinVar; IAGP from ClinVar PMID:28492532
- NDUFA13: IAGP from ClinVar; IAGP from ClinVar PMID:28492532
- UPB1: IAGP from ClinVar; IAGP from ClinVar PMID:11783491; IAGP from ClinVar PMID:22525402; 2 more
- PNPT1: IAGP from ClinVar; IAGP from ClinVar PMID:23084291; IAGP from ClinVar PMID:24088041; 2 more
- AFG3L2: IAGP from ClinVar; IAGP from ClinVar PMID:25741868; IAGP from ClinVar PMID:26467025; 1 more
- IGFALS: IAGP from ClinVar; IAGP from ClinVar PMID:25741868; IAGP from ClinVar PMID:37806643
- ABCA12: IAGP from ClinVar; IAGP from ClinVar PMID:25741868; IAGP from ClinVar PMID:28492532
- SIGMAR1: IAGP from ClinVar; IAGP from ClinVar PMID:21842496; IAGP from ClinVar PMID:28492532
- NDST1: IAGP from ClinVar; IAGP from ClinVar PMID:25741868; IAGP from ClinVar PMID:28211985; 1 more
- PNPO: IAGP from ClinVar; IAGP from ClinVar PMID:15182361; IAGP from ClinVar PMID:15772097; 4 more
- PDCD10: IAGP from ClinVar; IAGP from ClinVar PMID:24689081; IAGP from ClinVar PMID:28492532
- TNPO3: IAGP from ClinVar; IAGP from ClinVar PMID:25741868; IAGP from ClinVar PMID:28492532
- CNOT3: IAGP from ClinVar; IAGP from ClinVar PMID:28492532
- FGF10: IAGP from ClinVar; IAGP from ClinVar PMID:17213838; IAGP from ClinVar PMID:28492532
- VMA21: IAGP from ClinVar; IAGP from ClinVar PMID:28492532
- NKX3-2: IAGP from ClinVar; IAGP from ClinVar PMID:28492532
- FOXP3: IAGP from ClinVar; IAGP from ClinVar PMID:25741868; IAGP from ClinVar PMID:28492532
- MBOAT7: IAGP from ClinVar; IAGP from ClinVar PMID:25741868; IAGP from ClinVar PMID:36413997
- COQ8B (coenzyme Q8B): IAGP from ClinVar; IAGP from ClinVar PMID:24270420; IAGP from ClinVar PMID:28204945; 1 more
- KRT6A: IAGP from ClinVar; IAGP from ClinVar PMID:28492532
- PTHLH: IAGP from ClinVar; IAGP from ClinVar PMID:20170896; IAGP from ClinVar PMID:28492532
- SPOP: IAGP from ClinVar; IAGP from ClinVar PMID:25741868
- KLF1: IAGP from ClinVar; IAGP from ClinVar PMID:28492532
- GRIN1: IAGP from ClinVar; IAGP from ClinVar PMID:17576681; IAGP from ClinVar PMID:22833210; 4 more
- GAMT: IAGP from ClinVar; IAGP from ClinVar PMID:15108290; IAGP from ClinVar PMID:17576681; 6 more
- TBR1: IAGP from ClinVar; IAGP from ClinVar PMID:25741868; IAGP from ClinVar PMID:28492532
- WWOX: IAGP from ClinVar; IAGP from ClinVar PMID:25741868; IAGP from ClinVar PMID:26467025; 1 more
- F7: IAGP from ClinVar; IAGP from ClinVar PMID:25741868
- CASK (calcium/calmodulin dependent serine protein kinase): IAGP from ClinVar; IAGP from ClinVar PMID:16199547; IAGP from ClinVar PMID:18414213; 5 more
- AASS: IAGP from ClinVar; IAGP from ClinVar PMID:28492532
- TOP3A: IAGP from ClinVar; IAGP from ClinVar PMID:28492532
- SMARCC1: IAGP from ClinVar; IAGP from ClinVar PMID:25741868; IAGP from ClinVar PMID:37639281
- PACS1: IAGP from ClinVar; IAGP from ClinVar PMID:25741868; IAGP from ClinVar PMID:28492532
- NAXE: IAGP from ClinVar; IAGP from ClinVar PMID:28492532
- CEP63: IAGP from ClinVar; IAGP from ClinVar PMID:28492532
- COL6A2: IAGP from ClinVar; IAGP from ClinVar PMID:15689448; IAGP from ClinVar PMID:25741868; 2 more
- TGFB1: IAGP from ClinVar; IAGP from ClinVar PMID:10973241; IAGP from ClinVar PMID:25741868; 1 more
- HELLS: IAGP from ClinVar; IAGP from ClinVar PMID:28492532
- RP2: IAGP from ClinVar; IAGP from ClinVar PMID:28492532
- IFT54: IAGP from ClinVar; IAGP from ClinVar PMID:28492532
- APTX: IAGP from ClinVar; IAGP from ClinVar PMID:21465257; IAGP from ClinVar PMID:28492532
- PEX5: IAGP from ClinVar; IAGP from ClinVar PMID:17576681; IAGP from ClinVar PMID:25741868; 1 more
- AVPR2: IAGP from ClinVar; IAGP from ClinVar PMID:10820168; IAGP from ClinVar PMID:25741868; 1 more
- PDE6A: IAGP from ClinVar; IAGP from ClinVar PMID:22128245; IAGP from ClinVar PMID:28492532
- TCTN3: IAGP from ClinVar; IAGP from ClinVar PMID:22883145; IAGP from ClinVar PMID:25741868; 1 more
- ADAMTSL2: IAGP from ClinVar; IAGP from ClinVar PMID:25741868
- ZBTB24: IAGP from ClinVar; IAGP from ClinVar PMID:28492532
- RS1: IAGP from ClinVar; IAGP from ClinVar PMID:28492532
- IL1RAPL1: IAGP from ClinVar; IAGP from ClinVar PMID:25741868; IAGP from ClinVar PMID:28492532; 1 more
- XPR1: IAGP from ClinVar; IAGP from ClinVar PMID:28492532
- ARSL: IAGP from ClinVar; IAGP from ClinVar PMID:12567415; IAGP from ClinVar PMID:28492532
- D2HGDH: IAGP from ClinVar; IAGP from ClinVar PMID:25741868; IAGP from ClinVar PMID:28492532
- PHYH: IAGP from ClinVar; IAGP from ClinVar PMID:28492532
- MICOS13: IAGP from ClinVar; IAGP from ClinVar PMID:25954003
- LMBRD2 (LMBR1 domain containing 2): IAGP from ClinVar; IAGP from ClinVar PMID:25741868
- TUFM: IAGP from ClinVar; IAGP from ClinVar PMID:25741868; IAGP from ClinVar PMID:28492532
- ZBTB18: IAGP from ClinVar; IAGP from ClinVar PMID:25356970; IAGP from ClinVar PMID:25741868; 2 more
- FGF9: IAGP from ClinVar; IAGP from ClinVar PMID:28492532
- NDUFV2 (NADH:ubiquinone oxidoreductase core subunit V2): IAGP from ClinVar; IAGP from ClinVar PMID:25741868
